Gene list: VPS15
Organism: Saccharomyces cerevisiae
Source: YeastEnrichr library PPI Hubs BioGRID 2018
Set type: interaction partners of the named gene

Genes (55):
- PMR1 (Ca(2+)/Mn(2+)-transporting P-type ATPase PMR1)
- FKS1 (1,3-beta-D-glucan synthase)
- EMP47 (Emp47p)
- VPS38 (Vps38p)
- DAK2 (dihydroxyacetone kinase)
- VTI1 (v-SNARE protein VTI1)
- PTC3 (type 2C protein phosphatase PTC3)
- SEC21 (coatomer subunit gamma)
- DHH1 (DExD/H-box ATP-dependent RNA helicase DHH1)
- ERV25 (Erv25p)
- PEP1 (type I sorting receptor)
- AKR1 (palmitoyltransferase AKR1)
- DID2 (Did2p)
- SSO1 (syntaxin)
- YCK3 (casein kinase YCK3)
- YPT52 (Rab family GTPase YPT52)
- VPS15 (ubiquitin-binding serine/threonine protein kinase VPS15)
- SEC17 (alpha-soluble NSF attachment protein SEC17)
- GPA1 (guanine nucleotide-binding protein subunit alpha)
- RVS167 (amphiphysin)
- PEP12 (SNAP receptor PEP12)
- RVB1 (RuvB family ATP-dependent DNA helicase pontin)
- YPT7 (Rab family GTPase YPT7)
- NEO1 (aminophospholipid-translocating P4-type ATPase NEO1)
- CCR4 (CCR4-NOT core exoribonuclease subunit CCR4)
- UBI4 (ubiquitin)
- VPS21 (Rab family GTPase VPS21)
- GOS1 (Gos1p)
- PIL1 (lipid-binding protein PIL1)
- SEC23 (GTPase-activating protein SEC23)
- CDC48 (AAA family ATPase CDC48)
- VPS1 (dynamin-like GTPase VPS1)
- SFT2 (Sft2p)
- ATG14 (Atg14p)
- SSP120 (nucleobindin SSP120)
- SEC4 (Rab family GTPase SEC4)
- VPS30 (beclin 1)
- COY1 (CCAAT displacement transcription factor COY1)
- YIP3 (Yip3p)
- YPT1 (Rab family GTPase YPT1)
- YOP1 (Yop1p)
- EMP24 (Emp24p)
- VPS34 (phosphatidylinositol 3-kinase VPS34)
- DNF1 (aminophospholipid-translocating P4-type ATPase DNF1)
- SVP26 (Svp26p)
- DID4 (ESCRT-III subunit protein DID4)
- ATG38 (Atg38p)
- STV1 (H(+)-transporting V0 sector ATPase subunit a)
- BET1 (Bet1p)
- SFT1 (Sft1p)
- SNF7 (ESCRT-III subunit protein SNF7)
- ISW1 (chromatin-remodeling ATPase ISW1)
- SEC22 (SNAP receptor SEC22)
- YPT31 (Rab family GTPase YPT31)
- TVP38 (Tvp38p)
